# CEPHALOCHROMIN

Organism: Homo sapiens
Source: DGIdb

Targets (19):
- ADAMTSL4-AS1 (ADAMTSL4 antisense RNA 1): DTC
- ALPG (alkaline phosphatase, germ cell): DTC
- ALPI (alkaline phosphatase, intestinal): DTC
- ALPL (alkaline phosphatase, biomineralization associated): DTC
- BAZ2B (bromodomain adjacent to zinc finger domain 2B): DTC
- FEN1 (flap structure-specific endonuclease 1): DTC
- GMNN (geminin DNA replication inhibitor): DTC
- IDH1 (isocitrate dehydrogenase (NADP(+)) 1): DTC
- KDM4A (lysine demethylase 4A): DTC
- KDM4E (lysine demethylase 4E): DTC
- L3MBTL1 (L3MBTL histone methyl-lysine binding protein 1): DTC
- NFE2L2 (NFE2 like bZIP transcription factor 2): DTC
- PLK1 (polo like kinase 1): DTC
- POLB (DNA polymerase beta): DTC
- POLH (DNA polymerase eta): DTC
- POLI (DNA polymerase iota): DTC
- RECQL (RecQ like helicase): DTC
- TARDBP (TAR DNA binding protein): DTC
- USP1 (ubiquitin specific peptidase 1): DTC
